Gene list: Pvalb+ GABAergic Neuron 1 CL0000617
Species: Homo sapiens
Database: Enrichr library Azimuth Cell Types 2021
Set type: marker genes of a cell type
Resource: https://azimuth.hubmapconsortium.org/

Genes (10):
- ABTB3 (ankyrin repeat and BTB domain containing 3)
- ADAMTS17 (ADAM metallopeptidase with thrombospondin type 1 motif 17)
- CNTNAP3 (contactin associated protein family member 3)
- DPP10 (dipeptidyl peptidase like 10)
- GULP1 (GULP PTB domain containing engulfment adaptor 1)
- PVALB (parvalbumin)
- RNF144B (ring finger protein 144B)
- TENM4 (teneurin transmembrane protein 4)
- THSD7B (thrombospondin type 1 domain containing 7B)
- TMEM132C (transmembrane protein 132C)
